# cd8-positive, alpha-beta t cell activation

Organism: Homo sapiens
Source: Harmonizome dataset GO Biological Process Annotations 2015
Set type: biological process

The change in morphology and behavior of a CD8-positive, alpha-beta T cell resulting from exposure to a mitogen, cytokine, chemokine, cellular ligand, or an antigen for which it is specific. (Gene Ontology, GO_0036037)

Genes (7):
- HLA-E (major histocompatibility complex, class I, E)
- PAX1 (paired box 1)
- EOMES (eomesodermin)
- IFNG (interferon gamma)
- SATB1 (SATB homeobox 1)
- TNFSF8 (TNF superfamily member 8)
- IRF1 (interferon regulatory factor 1)

Link: http://amigo.geneontology.org/amigo/term/GO:0036037
